Set: ICC10
Species: Homo sapiens
Database: Enrichr library DepMap CRISPR GeneDependency CellLines 2023
Set type: genes whose CRISPR knockout reduces the fitness of a cancer cell line
Resource: https://depmap.org/

Genes (305):
AAAS, AAK1, ADAT3, ADSS2, AGAP9, AHCYL1, ALG10B, ALG6, ALX3, AQP7, ARF1, ARHGAP11A, ARHGEF7, ARID2, ARMC5, ARTN, ATMIN, ATRN, ATXN10, B3GAT3, BAP1, BARD1, BRAP, BRD7, BRI3,
C18ORF21, C19orf25, C1D, CA5A, CAB39, CACYBP, CAMLG, CCDC12, CCDC144A, CCDC85B, CCL26, CDC25B, CDCA3, CDH2, CDK5RAP3, CDK6, CHCHD3, CHCHD5, CHTF18, CHTF8, CIAO2A, CIRSR, CLPTM1, CMIP, CNN2,
CNPY4, COASY, COIL, CORO1C, CRACDL, CROCC, CRYGD, CSH2, CSK, CTC1, CTDNEP1, CWC25, CXXC1, DAZAP1, DDN, DDX1, DDX19A, DEPDC1, DERL1, DHX30, DOCK6, DSCC1, EAF1, EEFSEC, EGFR,
EGR4, EIF4EBP2, EIF5AL1, ELAVL1, ELOF1, ENO1, ENSA, EPS8L3, FANCA, FANCM, FERMT2, FLOT1, FOXA2, FOXK1, FOXO3B, FPGS, FUBP1, GANAB, GATA3, GET1, GET4, GMNN, GOLGA8N, GPAT2, GPATCH1,
GPI, GUCA2A, H2AC7, H2BC3, H3-4, HEXIM1, HMGN1, HNF1B, HNRNPA1, HNRNPF, ICE2, ILK, IMMT, INS, INTS13, INTS14, INTS15, IRF2BP2, ISCA1, ITGAV, ITGB1, KATNB1, KCNH1, KHSRP, KIFBP,
KMT2D, KMT2E, KPNA2, KPNA4, KRT72, LAMTOR4, LCE1B, LCN10, LENEP, LENG1, LENG8, LGALS9, LMNA, LRRC37A2, LSM12, LST1, MAP1LC3B, MAP2K7, MAP3K11, MARK2, MEIOC, MEN1, MGRN1, MINDY2, MLX,
MTA2, MXRA7, NAA35, NAA40, NACA2, NCKAP1, NCOA4, NCSTN, NME2, NOS1AP, NPEPPS, NSMCE1, NSMCE2, NUP188, NUP35, NUP37, NUP58, NUTM2A, OR4D9, OR4N2, OR7G1, OR8A1, OST4, PAK2, PAPOLA,
PARD3, PARD6B, PBRM1, PCNP, PDCL3, PDK2, PDS5A, PEBP1, PEX1, PGM3, PKN2, PMM2, PNISR, POC1A, POLR1G, POM121, POTEH, PPP6R3, PRADC1, PRAMEF18, PRKCI, PRKRIP1, PROCA1, PRUNE1, PSMB11,
PSME3, PTBP1, PTK2, PTPN1, RAB42, RAB6A, RAD51B, RANBP1, RASA4, RBM27, RELA, RGPD4, RICTOR, RIPK3, RNASEH2A, RNF123, RNF168, RNF25, RNF40, RPRD1B, RTRAF, SEC62, SENP2, SEPHS2, SFTA2,
SH3BGRL3, SHC1, SHOC2, SLC25A38, SLC25A5, SLC2A1, SLC31A1, SLC3A2, SLC4A7, SLX9, SMPD4, SMS, SOCS5, SOWAHC, SPACDR, SPECC1L, STAMBP, STEAP3, STRIP1, STT3A, SZRD1, TAF1D, TBC1D10A, TBL1XR1, TDG,
TDP2, TEAD1, TEDC1, TEFM, TEN1, TEPSIN, THAP5, THOC6, THRAP3, TLN1, TMSB10, TMUB2, TNPO1, TOR2A, TPRKB, TRAPPC14, TRIM43, TSEN34, TSLIG2, TSPYL5, TTC19, TUBB4B, TXNDC9, UBA5, UBB,
UBE2S, UBE2V1, UBE4B, UBIAD1, UCN, UFC1, UFL1, UFM1, UGP2, UMPS, UNC50, UXS1, VCF2, VCL, VDAC2, VPS36, WAC, WDR73, XRCC2, XYLT2, YAP1, YEATS2, ZC3H3, ZEB1, ZNF37A,
ZNF468, ZNF593, ZNF674, ZNF91, ZNHIT1
